Disease: non-syndromic X-linked intellectual disability 97
Species: Xenopus laevis
Database: Alliance of Genome Resources disease annotations
Description: A non-syndromic X-linked intellectual disability characterized by mild to moderate intellectual disability with speech delay that has material basis in mutation in the ZNF711 gene on chromosome Xq21.1.
Identifier: DOID:0112046
Synonyms: INTELLECTUAL DISABILITY, X-LINKED 97; MRX65; MRX97; MRXZ; nonsyndromic X-linked intellectual developmental disorder 97; XLID97
Parent terms: is a non-syndromic X-linked intellectual disability
Evidence codes: IEA electronic annotation

Associated genes (2):
- znf711.L (zinc finger protein 711 L homeolog): implicated via orthology, IEA based on ZNF711 (Hsa)
- znf711.S (zinc finger protein 711 S homeolog): implicated via orthology, IEA based on ZNF711 (Hsa)
